# B3GALNT1

Organism: Homo sapiens
Source: miEAA, NPInter mature

microRNAs (34):
hsa-miR-125b-2-3p, hsa-miR-128-3p, hsa-miR-181d-5p, hsa-miR-19a-3p, hsa-miR-19b-1-5p, hsa-miR-19b-2-5p, hsa-miR-2053, hsa-miR-21-3p, hsa-miR-221-3p, hsa-miR-222-3p, hsa-miR-24-2-5p, hsa-miR-27b-3p, hsa-miR-2861, hsa-miR-29b-1-5p, hsa-miR-302b-3p, hsa-miR-302d-3p, hsa-miR-30a-3p, hsa-miR-30d-3p, hsa-miR-30e-3p, hsa-miR-32-3p, hsa-miR-335-3p, hsa-miR-513b-5p, hsa-miR-520g-3p, hsa-miR-520h, hsa-miR-545-3p,
hsa-miR-548a-3p, hsa-miR-548e-3p, hsa-miR-548f-3p, hsa-miR-590-3p, hsa-miR-618, hsa-miR-622, hsa-miR-708-3p, hsa-miR-802, hsa-miR-921
